# p53 signal pathway

Organism: Rattus norvegicus
Source: Wikipathways, Enrichment Map gene sets

Genes (20):
Bax, Bbc3, Bid, Casp3, Casp9, Ccnb3, Ccne1, Cdk1, Fas, Gadd45g, Gtse1, Igf1, Igfbp3, Mdm2, Parp1, Perp, Pmaip1, Rprm, Siah1, Tp53

Identifier: WP656
